Gene set: RNA modification (GO:0009451)
Species: Caenorhabditis elegans
Database: WormEnrichr library GO Biological Process AutoRIF Predicted zscore
Set type: genes predicted for the term from their co-expression with genes already linked to it

Genes (200):
apc-1, npp-21, spr-5, pole-1, him-17, hsr-9, jhdm-1, orc-4, Y119C1A.1, phf-10, K09E3.7, gon-4, rcor-1, C50F2.2, jmjd-2, ska-1, gldr-2, R05H10.3, ulp-2, trcs-2, zyg-11, taf-2, zen-4, athp-2, gon-14,
mcd-1, unc-59, lin-54, aspm-1, atm-1, dsb-2, hrpf-2, scc-3, npp-3, cdl-1, apc-17, nrd-1, smc-3, hcp-1, lsd-1, meg-2, smc-6, tsen-54, mei-1, F59E12.9, ztf-1, smc-4, pig-1, ythc-2, fem-3,
icp-1, apr-1, mre-11, mut-7, ced-9, lin-35, taf-11.3, C49F5.6, T09B9.1, ani-1, prp-8, smc-5, fbxa-206, nfi-1, ztf-8, act-2, rga-3, R119.1, zipt-11, citk-2, rbbp-5, snpc-4, sgo-1, C50B6.3, eri-1,
rfc-3, zif-1, glp-1, ZC53.1, F26A1.1, picc-1, rbr-2, ssup-72, sur-2, xpo-1, ergo-1, efl-1, pola-1, tim-1, hcp-6, capg-1, ints-7, gsox-1, sumv-1, mip-2, cyk-4, isw-1, B0205.1, F48A11.4, mes-1,
set-24, brf-1, dom-3, cep-1, swsn-7, pqn-59, hrpk-2, T07F8.4, F46B6.5, unc-40, C32D5.10, ubr-5, H04D03.2, dcap-2, ced-4, bltp-2, wee-1.3, rig-4, sftb-1, ccep-97, set-21, bath-30, pbrm-1, lin-65, rif-1.1,
F23D12.2, rpb-3, pcn-1, fsn-1, lag-1, gei-6, B0432.10, cdc-5L, cdk-1, dscc-1, mbtr-1, lex-1, gfl-1, plk-1, rmh-1, npp-10, srgp-1, supr-1, let-49, kle-2, mrg-1, dsh-2, rad-51, tbp-1, spat-1,
nth-1, chk-1, alg-5, nyn-2, vps-39, sup-17, pos-1, puf-6, F12F6.1, emb-5, mex-6, B0205.9, hel-1, F40F8.11, spn-4, C08F8.3, set-5, slfl-3, D2030.8, rtfo-1, citk-1, kin-18, Y50D4C.6, set-14, ctf-4,
tag-266, usp-46, pcmd-1, gld-3, npp-6, ing-3, unc-71, T11G6.5, scc-1, drsh-1, ifet-1, tsp-12, F55A11.4, meg-3, swsn-4, mes-4, cfp-1, bath-34, fcd-2, top-2, trr-1, npp-8, mdt-8, him-1, mcm-7
